P06788
Homo sapiens, Harmonizome dataset Virus MINT Protein-Viral Protein Interactions

viral protein derived from Human papillomavirus type 18 (Virus MINT)

Set type: viral protein
Association: protein-viral protein associations from curated protein interaction studies
Measurement: association by literature curation

Genes (10):
- CCNE1 (cyclin E1)
- TGM2 (transglutaminase 2)
- MYC (MYC proto-oncogene, bHLH transcription factor)
- CSNK2A1 (casein kinase 2 alpha 1)
- KAT2B (lysine acetyltransferase 2B)
- RB1 (RB transcriptional corepressor 1)
- CCNA2 (cyclin A2)
- CDK2 (cyclin dependent kinase 2)
- RBL1 (RB transcriptional corepressor like 1)
- E2F1 (E2F transcription factor 1)
